Epilepsy, Anterior Fronto-Polar
Homo sapiens, DisGeNET, curated associations

UMLS: C0751642
Class: Disease or Syndrome

Associated genes (4):
- CHRNA4 (cholinergic receptor nicotinic alpha 4 subunit): score 0.30; CTD; 3 papers
- CHRNB2 (cholinergic receptor nicotinic beta 2 subunit): score 0.30; CTD; 1 papers
- SLC4A10 (solute carrier family 4 member 10): score 0.30; CTD; 1 papers
- KCNT1 (potassium sodium-activated channel subfamily T member 1): score 0.30; CTD; 1 papers
